microRNA set: positive regulation of DNA demethylation (GO:1901537)
Species: Homo sapiens
Database: miEAA, GO Annotations indirect mature

microRNAs (226):
hsa-miR-101-3p, hsa-miR-106a-5p, hsa-miR-106b-5p, hsa-miR-10a-5p, hsa-miR-10b-5p, hsa-miR-1180-3p, hsa-miR-1199-5p, hsa-miR-122b-5p, hsa-miR-1238-3p, hsa-miR-1252-5p, hsa-miR-1256, hsa-miR-1260a, hsa-miR-1275, hsa-miR-1278, hsa-miR-1283, hsa-miR-1295b-3p, hsa-miR-1297, hsa-miR-130b-3p, hsa-miR-130b-5p, hsa-miR-134-5p, hsa-miR-141-3p, hsa-miR-142-3p, hsa-miR-144-3p, hsa-miR-146a-3p, hsa-miR-148a-3p,
hsa-miR-148b-3p, hsa-miR-149-5p, hsa-miR-150-5p, hsa-miR-152-3p, hsa-miR-16-5p, hsa-miR-17-5p, hsa-miR-181a-5p, hsa-miR-183-3p, hsa-miR-183-5p, hsa-miR-186-3p, hsa-miR-186-5p, hsa-miR-18a-3p, hsa-miR-193b-3p, hsa-miR-193b-5p, hsa-miR-19a-3p, hsa-miR-19b-3p, hsa-miR-200a-3p, hsa-miR-204-5p, hsa-miR-20a-5p, hsa-miR-20b-5p, hsa-miR-21-5p, hsa-miR-211-5p, hsa-miR-219a-1-3p, hsa-miR-219a-2-3p, hsa-miR-219b-3p,
hsa-miR-222-3p, hsa-miR-223-3p, hsa-miR-2681-5p, hsa-miR-26a-5p, hsa-miR-26b-5p, hsa-miR-27a-3p, hsa-miR-27b-3p, hsa-miR-28-5p, hsa-miR-29a-3p, hsa-miR-29b-3p, hsa-miR-29c-3p, hsa-miR-301a-5p, hsa-miR-301b-5p, hsa-miR-30a-5p, hsa-miR-30b-5p, hsa-miR-30c-5p, hsa-miR-30d-5p, hsa-miR-30e-5p, hsa-miR-31-5p, hsa-miR-3118, hsa-miR-3125, hsa-miR-3139, hsa-miR-3144-5p, hsa-miR-3151-3p, hsa-miR-3160-3p,
hsa-miR-3163, hsa-miR-3164, hsa-miR-3170, hsa-miR-3190-5p, hsa-miR-3191-5p, hsa-miR-330-3p, hsa-miR-339-5p, hsa-miR-34a-3p, hsa-miR-3622b-5p, hsa-miR-3646, hsa-miR-3649, hsa-miR-3661, hsa-miR-3662, hsa-miR-3675-5p, hsa-miR-3916, hsa-miR-3921, hsa-miR-3926, hsa-miR-3973, hsa-miR-4255, hsa-miR-4272, hsa-miR-4282, hsa-miR-4287, hsa-miR-4314, hsa-miR-4421, hsa-miR-4428,
hsa-miR-4433a-3p, hsa-miR-4452, hsa-miR-4465, hsa-miR-4466, hsa-miR-4480, hsa-miR-4490, hsa-miR-4525, hsa-miR-455-3p, hsa-miR-4635, hsa-miR-4641, hsa-miR-4653-5p, hsa-miR-4659a-3p, hsa-miR-4659b-3p, hsa-miR-4665-5p, hsa-miR-4667-5p, hsa-miR-4684-5p, hsa-miR-4685-3p, hsa-miR-4690-3p, hsa-miR-4699-5p, hsa-miR-4700-5p, hsa-miR-4706, hsa-miR-4709-3p, hsa-miR-4714-3p, hsa-miR-4723-5p, hsa-miR-4742-3p,
hsa-miR-4749-5p, hsa-miR-4753-3p, hsa-miR-4760-3p, hsa-miR-4768-3p, hsa-miR-4769-3p, hsa-miR-4778-3p, hsa-miR-4796-3p, hsa-miR-486-3p, hsa-miR-492, hsa-miR-498-5p, hsa-miR-4999-5p, hsa-miR-5010-5p, hsa-miR-504-5p, hsa-miR-5088-3p, hsa-miR-510-3p, hsa-miR-513a-5p, hsa-miR-5193, hsa-miR-5197-3p, hsa-miR-519d-3p, hsa-miR-520d-5p, hsa-miR-524-5p, hsa-miR-526b-3p, hsa-miR-526b-5p, hsa-miR-544b, hsa-miR-545-5p,
hsa-miR-548ae-3p, hsa-miR-548ah-3p, hsa-miR-548aj-3p, hsa-miR-548am-3p, hsa-miR-548aq-3p, hsa-miR-548av-5p, hsa-miR-548az-5p, hsa-miR-548c-3p, hsa-miR-548e-5p, hsa-miR-548j-3p, hsa-miR-548k, hsa-miR-548n, hsa-miR-548s, hsa-miR-548t-5p, hsa-miR-548x-3p, hsa-miR-5571-5p, hsa-miR-5582-3p, hsa-miR-5682, hsa-miR-5685, hsa-miR-5698, hsa-miR-5699-3p, hsa-miR-570-3p, hsa-miR-593-3p, hsa-miR-615-3p, hsa-miR-625-5p,
hsa-miR-630, hsa-miR-631, hsa-miR-637, hsa-miR-640, hsa-miR-6513-3p, hsa-miR-6516-5p, hsa-miR-652-3p, hsa-miR-670-3p, hsa-miR-6732-3p, hsa-miR-6734-3p, hsa-miR-6749-3p, hsa-miR-675-5p, hsa-miR-6751-3p, hsa-miR-6778-3p, hsa-miR-6780a-3p, hsa-miR-6795-5p, hsa-miR-6807-5p, hsa-miR-6808-3p, hsa-miR-6809-3p, hsa-miR-6817-5p, hsa-miR-6818-3p, hsa-miR-6820-3p, hsa-miR-6825-5p, hsa-miR-6832-3p, hsa-miR-6844,
hsa-miR-6849-3p, hsa-miR-6855-5p, hsa-miR-6859-5p, hsa-miR-6870-5p, hsa-miR-6871-3p, hsa-miR-6875-3p, hsa-miR-6881-3p, hsa-miR-6885-3p, hsa-miR-6887-5p, hsa-miR-6895-3p, hsa-miR-708-5p, hsa-miR-7106-5p, hsa-miR-7111-3p, hsa-miR-7111-5p, hsa-miR-7155-5p, hsa-miR-7162-3p, hsa-miR-744-5p, hsa-miR-758-3p, hsa-miR-766-5p, hsa-miR-767-5p, hsa-miR-8054, hsa-miR-8089, hsa-miR-877-3p, hsa-miR-92a-3p, hsa-miR-93-5p,
hsa-miR-935
